Organism: Homo sapiens
Source: miEAA, NPInter precursor

microRNAs (8):
hsa-mir-181c, hsa-mir-181d, hsa-mir-196a-2, hsa-mir-29c, hsa-mir-32, hsa-mir-320a, hsa-mir-411, hsa-mir-421

microRNA set: RP11-311C24.1
